FBXL19-AS1
Homo sapiens, miEAA, NPInter precursor

microRNAs (3):
hsa-mir-181c, hsa-mir-181d, hsa-mir-196a-2
